Organism: Homo sapiens
Source: Harmonizome dataset COSMIC Cell Line Gene CNV Profiles
Set type: cell line
Association: gene-cell line associations by copy number variation of gene across cell lines
Measurement: copy number variation by microarray

High copy number (998):
ALPP, ALPI, MIR1471, EXOSC10, HMGB4, INTS11, CAB39, DAW1, SLC35E2B, SPHKAP, RNF207, GFRAL, SCNN1D, LZIC, MXRA8, CHRNA1, MAD2L2, ALPG, EFHD1, VWA1, MIR4777, TNFRSF25, SPATA3, TMEM201, ITM2C,
TIGD1, FNDC10, DNAJC11, ANKRD65, PSMD1, COPS7B, PIK3CD-AS1, CCL20, CTNNBIP1, ICMT, LOC148413, CHN1, HTR2B, MTOR, ATP5IF1, TMEM52, PRSS56, EIF4E2, CIROZ, CALML6, SSU72, RNF220, KCNJ13, UBIAD1, SCARNA5,
XYLT1, SLC19A3, TARDBP, ANGPTL7, MIR3180-4, GNB1, KLHL21, SESN2, EYA3, RBP7, DGKD, MTOR-AS1, ATAD3C, ATAD3B, ATAD3A, ABCC1, GPR153, ITPRIPL2, HES2, NMUR1, TMC7, MRPL20, MMP23B, B3GNT7, ATG16L1,
AGFG1, NMNAT1, COQ7, SNORD82, AURKAIP1, ESPN, LINC00471, FBXO2, FBXO6, NEU2, XKR8, NOL9, PTAFR, CLEC19A, ZBTB48, ECEL1, HES3, TMEM240, UGT1A8, UGT1A9, UGT1A4, UGT1A5, UGT1A6, UGT1A7, THAP3,
LOC151484, NPPC, GPR55, CHRNG, CHRND, PDE6D, PTMA, PLEKHG5, TEX44, SRM, SNORD20, DNAJC8, NUCLEOLIN, SMPDL3B, LOC151475, ACOT7, PUSL1, TMEM278, ECEL1P2, DIS3L2, FBXO44, PIK3CD, MIB2, SLC19A4P, KCNAB2,
DVL1, CLSTN1, DISP3, WIPF1, TAS1R1, TAS1R3, SCARNA6, SYT17, MIR4252, MIR5703, ARMC9, SAG, MASP2, USP40, RPL22, UGT1A10, CCNL2, PHF13, NADK, C2orf72, ACAP3, ARTN, PSMB2, NBL1, PLA2G5,
CCP110, TMC5, MIR933, PLA2G2A, PLA2G2C, PLA2G2E, PLA2G2D, PLA2G2F, DPH2, UBXN10, NDE1, TRAPPC3, SSB, MRPL10, UBE2J2, RPS16P5, CLSPN, TEKT2, MICOS10-NBL1, C1orf94, CCDC24, MRPS15, PINK1, SCRN3, SCRN2,
C1orf159, KIAA0319L, EVA1B, MPV17L, COL21A1, TTLL10, MYO3B, ERICH2, LRRC46, A3GALT2, TFAP2E, C1QTNF12, PHC2, ZNF362, MIR429, B4GALT2, RNU6-71P, BAG2, AGO4, AGO1, AGO3, CSF3R, AK2, ATP6V0B, MIR484,
MIR3605, UBR3, CAPZB, GRIK3, CAMK2N1, DCAF17, KIF17, BMERB1, CIRSR, CYBRD1, GAD1, GORASP2, ATP5MC3, SP9, SP3, SP5, SP6, GDE1, TMEM125, DDOST, ZNF451, RAB23, ZSCAN20, EIF4G3, TLK1,
ATF2, SDF4, B3GALT6, TNFRSF4, HP1BP3, CEP20, COL8A2, CSMD2, OSBPL7, MICOS10, GJB3, GJB5, GJB4, THRAP3, SH2D5, MIR5685, MAP7D1, DMAP1, GPR155, KIAA1586, VWA5B1, SLC6A9, HTR6, GCLC, CDA,
HMGCLL1, STK40, RIT2, IPO13, GJA4, RPS14P3, C1orf210, C1orf216, KLF17, KLHL31, TRIM62, TNFRSF18, FAM43B, MIR200A, MIR200B, ERI3, VPS35L, OLA1, TMCO4, MUL1, MYH11, OSCP1, GPR139, SFPQ, METTL8,
METTL5, RNF186, LSM10, NCDN, ZMYM1, ZMYM4, MNMIP1, ELOVL5, OTUD3, MARF1, ADPRS, BEND6, ITGA6, DLGAP3, PDK1, MAP3K20-AS1, DYNC1I2, DDI2, MEAF6, AIRIM, SLC25A34, DLX1, DLX2, SMIM12, ZC3H12A,
MAP3K20, EPHA10, CDCA7, CDCA8, MIR152, FBXO42, DST, PRIM2, PNPO, YRDC, HSPB7, RAPGEF4-AS1, C1orf122, RAPGEF4, PRR15L, SZT2, CLCNKA, CLCNKB, CDC20, MED8, KDM4A-AS1, TIE1, CPLANE2, SP2, BMP5,
MPL, MANEAL, FBLIM1, PLEKHM2, COPZ2, NECAP2, TMEM82, MIR5581, EBNA1BP2, ARHGEF19, UQCRHL, MIR4255, SRARP, RSPO1, DNALI1, CROCCP3, GNL2, AGMAT, CFAP144, CDK5RAP3, SZRD1, HYI, PTPRF, SLC25A12, ZBTB17,
SF3A3, KDM4A, METAP1D, ST3GAL3, FAM131C, SLC2A1-DT, SPATA21, ELOVL1, HAT1, ITGA4, LOC400620, PDE11A, KLHL14, RNF125, CBX1, DNAJC10, TPGS2, MIR1203, FHL3, CERKL, FRZB, WBP11P1, ITPRID2, TMEM51, ZNF385B,
UTP11, POU3F1, PRKRA, KAZN, NCKAP1, INPP5B, TTN-AS1, SNX11, NEUROD1, PJVK, SDK2, RNF138, SESTD1, DTNA, MIR3659, TTN, CCDC141, OSBPL6, DUSP19, PPP1R1C, N4BP1, MAPRE2, NFE2L1, MEP1B, TMEM51-AS1,
LINC00469, MIR548N, SNIP1, PDE1A, RBM45, MIR924HG, ZMYM6, NUP35, SLC2A1, MTF1, PLEKHA3, FKBP7, ADGRL4, LOC646626, GSTA4, GSTA5, GSTA1, GSTA2, GSTA3, TRAPPC8, ZNF271P, MIR187, IFI44, EDN2, SLC25A52,
ZNHIT6, MIR4423, GSTA7P, GCM1, ZNF396, ZNF397, DDAH1, GALNT1, CILK1, MCOLN3, FBXO9, IFI44L, C1orf52, ZNF326, INO80C, BCL10, ZNF24, PLCB1, HIVEP3, CCN1, ZSCAN30, DNAI3, MIR3975, SELENOF, ABI3,
ELP2, ADGRL2, KYAT3, ZNF652, DHX40, GBP1P1, LRRC8C-DT, SH3GLB1, PTRH2, ODF2L, RBMXL1, PHOSPHO1, FLJ40194, LPAR3, PAQR8, CLCA2, CLCA1, CLCA4, RPRD1A, GEMIN8P4, MCOLN2, MIR206, SLC39A6, TRAM2, TRAM2-AS1,
LMO4, SYDE2, LRRC8D, LRRC8B, C18ORF21, GJA9, TMEM14A, MYCBP, NDUFS5, RRAGC, MIR133B, LRRC8C, CLCA3P, MOCOS, HS2ST1, GTF2B, COL24A1, MIR548AP, LOC730101, GBP3, GBP1, GBP6, GNGT2, UOX, SSX2IP,
B4GALNT2, SPATA1, CST5, MIR10A, AKIRIN1, EFHC1, GNG5, KCNJ16, TUBD1, IL17F, IL17A, IGF2BP1, HOXB8, HOXB3, HOXB7, HOXB4, HOXB5, HFM1, ABCA4, TTLL7, PKN2, DNTTIP2, KCNJ2-AS1, LINC01555, MIR760,
GIP, GCLM, TGFBR3, RHBDL2, CLTC, GJA9-MYCBP, CTBS, CDC7, GGTLC1, DNASE2B, SAMD13, RPF1, MCM3, PKHD1, LOC729930, MIR21, GBP2, GBP7, GBP5, GBP4, HOXB13, HOXB-AS3, CALCOCO2, MIR30C1, TMED5,
RPS6KB1, RNFT1, CST9, CST2, CST1, CST4, HOXB-AS1, ARHGAP29, MIR3185, SKAP1, MIR196A1, BARHL2, LOC100131564, ZNF644, HOXB9, HOXB2, HOXB1, HOXB6, FNBP1L, SNF8, DR1, TTLL6, UBE2Z, KCNJ2, CST9L,
MIR30E, BCAR3, LOC100129046, CCDC18, CST3, MTF2, ATP5MC1, MIG7, CST13P, CST8, TBC1D3P1-DHX40P1, MIR4737, HEATR6, CITED4, NFYC, PDP1, MACF1, NIPAL2, RIMS3, LAPTM4B, SLFNL1, CTPS1, NAPB, MIR378D2, RPL30,
NXT1, CSTL1, SNORA72, RIDA, SCMH1, CST11, SLFNL1-AS1, GZF1, POP1, KCNQ4, CIBAR1, TMEM67, KCNS2, MAGEF1, RNF19A, RBM12B-AS1, RBM12B, EPHB3, SPAG1, CIBAR1-DT, MTDH, POLR2K, SLEAR, TSPYL5, FBXO43,
LINC02906, COX6C, SNX31, ESRP1, ZFP69B, ZFP69, PPIEL, ANKRD46, MIR4471, INTS8, STK3, YWHAZ, OSR2, TRIQK, EXO5, PABPC1, PABPC4, RGS22, SNORA55, ZNF684, DPY19L4, MIR875, RIPK2, COL9A2, PLEKHF2,
MIR3150B, PTDSS1, ZNF706, FLJ46284, RUNX1T1, CPQ, NDUFAF6, UQCRB, SDC2, TP53INP1, CCNE2, LOC100500773, VPS8, CPNE3, SMAP2, MIR599, KLF10, MIR3150A, GDF6, HEYL, PPT1, CFAP418, WWP1, NT5C1A, RMDN1,
CNGB3, PSKH2, MIR5680, ATP6V0D2, UBR5, RRM2B, REXO1L2P, OTUD6B, BMP8A, OSGIN2, NCALD, NACA4P, TMCO2, ZMPSTE24, MIR4661, SLC7A13, RLF, VPS13B, NBN, CALB1, ODF1, EIF5A2, PIP4P2, LINC00534, CAP1,
DCAF4L2, HPCAL4, SLC26A7, RPL22L1, DECR1, GRHL2, CHMP4C, CNBD1, DCSTAMP, SNX16, SLC10A5, ZFAND1, MIR569, DPYS, IMPA1, LRP12, MFSD2A, TNIK, SLC2A2, CHCHD2, PPIE, PMP2, NUPR2, SNORA15, SUMF2,
FABP12, OXCT2, CCT6A, PHKG1, FABP4, FABP5, BMP8B, FABP9, PSPH, MRPS17, RIMS2, NIPSNAP2, PAG1, RSPO2, ZNF713, TRIT1, ENY2, TRHR, EIF3E, EMC2, NUDCD1, SEPTIN14, PKHD1L1, ZNF704, PTK2,
EBAG9, TMEM74, SNORA22, ZFPM2, ABRA, OXR1, LRRC14B, PLEKHG4B, AHRR, MIR4635, EXOC3-AS1, LOC100506688, PDCD6, SDHA, NKD2, SLC12A7, CCDC127, HHLA1, MIR4456, SLC9A3-OT1, CEP72, LINC02145, EXOC3, TPPP, MED10,
LOC100996325, SLC6A19, SLC9A3, TRIP13, EFR3A, OC90, TERT, SLC6A18, ZDHHC11, MIR5194, ASAP1, CYRIB, MRPS30, HCN1, CDK11A, CDK11B, SLC35E2A, MMP23A, NOMO3, MIR3167, GPR157, MIR34A, KIRREL3-AS3, PKD1P1, MIR3179-2,
CA6, PEX14, KIRREL3, SPSB1, SLC2A7, SLC2A5, ENO1, SP140L, H6PD, SLC25A33, FBXO36, DFFA, SP100, INPP5D, KIF1B, SNORC, GALR1, CHD5, HCRTR2, CORT, CENPS-CORT, PID1, ENO1-AS1, SLC16A14, DNER,
ABCC6, CENPS, GIGYF2, NPHP4, SP140, MIR1244-2, PGD, TRIP12, NGEF, CASZ1, SP110, UBE4B, MIR3180-3, RERE, MLIP, SLC45A1, CAMTA1, PER3, VAMP3, UTS2, FBXO15, ZNF516, LRRC1, DIPK1C, MBP,
SMIM21, C18orf63, MLIP-IT1, LOC339298, ZNF407, CNDP1, CNDP2, LOC100131655, TSHZ1, FLJ44313, ZNF236, PTGR3, DYRK1A, ZNF407-AS1, OPCML, TIMM21, CYB5A, TINAG, LINC00908, NTM, MIR3675, TNFRSF9, PARK7, ERRFI1, SPATA19,
EPHA2, EFHD2, DNAJC16, NBPF1, CELA2B, SPEN, LOC100505817, CASP9, CTRC, SACK1B, CELA2A, LINC00907, SPEN-AS1, ASXL3, SNORD45A, LHX8, MIR663A, TMEM35B, KIAA1328, RABGGTB, LOC653160, SNORA62, FAM182A, MIR302F, FHAD1,
SNORD45C, SNORD45B, MSH4, ACADM, NCOR1P1, SLC44A5, ASB17, LOC100134868, CELF4, NETO1, MIR4318, GAREM1, PLCB4, LOC400655, ST6GALNAC3, FHOD3, CCDC178, FUBP1, ACSS1, CST7, FAM182B, DNAJB4, LOC100505549, VSX1, PTGFR,
NOL4, DSG2, NEXN, LOC100652770, MGC27382, APMAP, B4GALT6, MIGA1, TTR, GIPC2, SYNDIG1, ENTPD6, ZNF337, DSC2, DSC3, NANP, CDH2, USP33, PYGB, DSG3, DSG4, PIGK, ZZZ3, DSG1, NINL,
GINS1, ABHD12, LOC284798, AK5, ST6GALNAC5, VMP1, DSC1, PRKACB, FLJ33581, LOC284788, THBD, SSTR4, FOXA2, CD93, LINC00261, LINC00656, MATN2, MIR1206, SNORA63, RBIS, LRRC69, CA3, CA2, E2F5, MIR1207,
MIR1205, MIR1208, TMEM64, MMP16, CA13, CA1, NECAB1, LRRCC1, SNORD77, RALYL, LINC02912, SNORA75, POU5F1B, SLA, HPYR1, DNAAF11, BRD9, PHF20L1, TMEM71, TG, KCNQ3, MIR1204, PVT1

Gene list: NCI-H510A
disease: carcinoma; small cell lung cancer (unknown primary) (Cell Line Ontology, CLO_0008092)
